# XPA (XPA, DNA damage recognition and repair factor)

Organism: Homo sapiens
Source: ChEA3 tissue library, urinary
Content: genes co-expressed with the factor in samples of this tissue

Co-expressed genes (300):
ZCRB1, EBAG9, MED19, NEUROD1, ZNF830, ARL3, KCNJ3, SARNP, SPCS2, ALG5, GTF2A2, EIF1B, SELENOH, PPIL4, NDUFB6, CFDP1, RP9, IFT74, KCNJ2, TCEAL4, MRPL1, RPS17P14, ING3, ARHGAP19-SLIT1, GMFB,
BORCS7, RWDD1, SCAND1, TCEAL2, RBP1, RNF7, SMIM19, MRPL21, LRRC69, TERF2IP, SYF2, NDUFA6, GABARAPL2, NEUROD2, UBXN1, FGF23, IFTAP, SMDT1, RPSAP48, SMIM10L1, SELENOK, RP11-324H7.1, DMAC1, DNAJC1, TMEM223,
RP11-305B6.1, MFAP1, CCDC34, AC007906.1, RPL21P10, CWC27, DCTN3, COMMD6, MBIP, RPL21P18, NDUFC2, CIRSR, ELAC1, RP11-179A10.2, UPF3B, EID1, EMC4, PBDC1, CAMLG, NPM1P40, RPS6KA6, ATP6V1G1, WBP4, DNAJC25, GGNBP2,
SPIN2B, AC090602.2, BEX2, VPS29, NDUFA12, HMGB1P20, SNRPB2, NCALD, EAPP, ENY2, TSG101, TXNL1, UBE2B, AK6, UQCC6, C22orf31, RTF1, UXT, PFDN5, RNF214, PYURF, ARL14EP, NOSIP, NUCB2, BEX1,
CUTA, PUS3, PRRG3, NEUROG1, HMGN3, CCDC82, BMPR1B, CETN2, PTPMT1, CCDC59, PHPT1, ANAPC11, CCDC160, ID2, MRPL57, CGRRF1, RPL5P18, NCBP2AS2, DYNLT1, DPY30, SERF1A, DYNLT2B, STMN2, NDUFS4, MRPL32,
SKP1, ESF1, RPL36AL, MLLT3, HPF1, UQCC4, NDUFAB1, IL17B, TOPORS, ATP5MG, CFAP36, ZC2HC1A, RBM22, ZC3H13, PSMA7, RP11-118F2.2, CDC26, SVBP, CLTA, C1D, HBD, SLC60A2P1, YWHAZP2, PDCL3, TAF7,
HIKESHI, TMEM126A, ARMCX7P, COXFA4, GAP43, TCEA1P2, ZC3H15, CCDC112, TPRKB, NOL7, LEO1, RP11-758N13.3, NDUFB8, NDUFS3, CAMTA1, RP11-467I20.3, ATP5PF, ARL16, KGD4, CRIPT, CTB-1048E9.7, GADD45GIP1, DNAJC2, SRP14, DYNC2I1,
RRAGB, RBX1, HMGN5, TCEAL3, NKAIN3, OARD1, TNFSF13B, TTC1, LSM5, RP11-591L14.1, ATP5MJ, ARL13B, MRPL14, HINT2, RPL3P4, PSMB6, KLF2P1, ESD, ETFRF1, COMMD3, RSPH9, COPS9, FAM229B, SEPTIN7, APOO,
DUT, SNRPE, EDF1, RPL35P9, PCDHGA10, MRPS21, LYSET, RP11-1035H13.3, NDUFB9, RPL21P134, RP11-154D6.2, TRAPPC2B, SEC61B, JAGN1, SERP2, MRPL27, ADPRM, CAAP1, RP11-290O12.1, SURF2, RPL12P17, MRPL13, TMEM160, LSM7, PTRHD1,
STX8, PRL, RPS3AP29, ZNF302, PPP1R17, PIN4, MESD, COA8, GARIN5A, POLR2J, RP11-400K9.1, ALKBH7, RP3-340B19.2, PAFAH1B3, RAMAC, CCDC12, TGS1, MED31, COX4I1, C11orf58, RP11-319C21.1, DPCD, MRPS31, SNRNP27, CISD1,
PINX1, PTN, CDADC1, COX5A, LSM6, CWF19L2, MMAB, CXXC5, COX6C, POMP, SRP19, TTF1, RNF20, GOLIM4, RP9P, RPS14, NXT1, NAA35, CNNM2, CHCHD1, PPP2R3C, MRPS24, RP3-445O10.1, FAU, RPL26L1,
TMBIM4, DYNLL1, TAF3, FKBP2, ADAM3B, IWS1, SMIM20, NEMF, BEX3, RP5-837I24.5, RBM17, RP11-445N18.3, BCL2L2-PABPN1, TCEAL5, MNS1, MAGEH1, CIAO2B, DERL2, GTF2H5, LCMT1, TOMM5, FDX2, RPL21P126, ARGLU1, EIF3J
